Vitamin B6 Binding (GO:0070279)
Homo sapiens, Enrichr library GO Molecular Function 2026

Set type: genes annotated to a Gene Ontology molecular function
Resource: http://www.geneontology.org/

Genes (18):
ABAT CISD1 SRR PNPO SDS PSAT1 UBB SHMT1 AGXT SHMT2 THNSL2 CTH ALB GLDC ACCS CBS PDXK PLPBP
